Organism: Mus musculus
Source: miEAA, miRTarBase mature

microRNAs (1):
mmu-miR-466i-3p

microRNA set: Lrp12
